Lepus mandshuricus: curated Gene Ontology annotations
Source: UniProt-GOA
Evidence codes: ISS sequence or structural similarity

mitochondrial inner membrane (cellular component, GO:0005743)
- MT-CYB (Cytochrome b): located in, ISS
